HP_POSTERIOR_HELIX_PIT
Homo sapiens, MSigDB 2026.2.Hs, Human Phenotype Ontology

Posterior helix pit. Permanent indentation on the posteromedial aspect of the helix that may be sharply or indistinctly delineated. [PMID:19152421]

Exact source: HP:0008523

Members (7):
- IGF2 (insulin like growth factor 2)
- SLC32A1 (solute carrier family 32 member 1)
- KCNQ1 (potassium voltage-gated channel subfamily Q member 1)
- KCNQ1OT1 (KCNQ1 opposite strand/antisense transcript 1)
- CDKN1C (cyclin dependent kinase inhibitor 1C)
- GPC3 (glypican 3)
- EP300 (EP300 lysine acetyltransferase)
